inositol trisphosphate metabolic process (GO:0032957)
Homo sapiens, miEAA, GO Annotations indirect mature

microRNAs (99):
hsa-miR-548ap-5p, hsa-miR-548c-5p, hsa-miR-548ab, hsa-miR-1228-3p, hsa-miR-548ap-3p, hsa-miR-454-3p, hsa-miR-130a-3p, hsa-miR-142-3p, hsa-miR-106b-5p, hsa-miR-93-5p, hsa-miR-203a-3p, hsa-miR-548n, hsa-miR-590-3p, hsa-miR-519d-3p, hsa-miR-6850-3p, hsa-miR-6791-5p, hsa-miR-873-5p, hsa-miR-941, hsa-miR-4428, hsa-miR-3125, hsa-miR-548o-5p, hsa-miR-519a-3p, hsa-miR-548ar-5p, hsa-miR-331-3p, hsa-miR-548y,
hsa-miR-548ad-5p, hsa-miR-4437, hsa-miR-548ae-5p, hsa-miR-939-3p, hsa-miR-3666, hsa-miR-186-5p, hsa-miR-130b-3p, hsa-miR-548am-5p, hsa-miR-548au-5p, hsa-miR-183-5p, hsa-miR-548as-5p, hsa-miR-548d-5p, hsa-miR-339-5p, hsa-miR-548w, hsa-miR-4295, hsa-miR-362-3p, hsa-miR-519b-3p, hsa-miR-301b-3p, hsa-miR-17-5p, hsa-miR-3065-5p, hsa-miR-8485, hsa-miR-410-3p, hsa-miR-548ay-5p, hsa-miR-548g-3p, hsa-miR-548i,
hsa-miR-3606-5p, hsa-miR-6830-5p, hsa-miR-8067, hsa-miR-4311, hsa-miR-4313, hsa-miR-1183, hsa-miR-548a-5p, hsa-miR-4674, hsa-miR-20b-5p, hsa-miR-4790-3p, hsa-miR-4292, hsa-miR-20b-3p, hsa-miR-329-3p, hsa-miR-3914, hsa-miR-378g, hsa-miR-548j-5p, hsa-miR-548ak, hsa-miR-548bb-5p, hsa-miR-1276, hsa-miR-5680, hsa-miR-133b, hsa-miR-133a-3p, hsa-miR-1257, hsa-miR-548aq-5p, hsa-miR-6124,
hsa-miR-4280, hsa-miR-559, hsa-miR-548ay-3p, hsa-miR-548b-5p, hsa-miR-6073, hsa-miR-921, hsa-miR-583, hsa-miR-335-5p, hsa-miR-548t-3p, hsa-miR-548h-5p, hsa-miR-301a-3p, hsa-miR-4691-5p, hsa-miR-561-5p, hsa-miR-6859-5p, hsa-miR-548aa, hsa-miR-548at-3p, hsa-miR-548as-3p, hsa-miR-3916, hsa-miR-6508-5p, hsa-miR-498-5p, hsa-miR-519c-3p, hsa-miR-6813-3p, hsa-miR-20a-5p, hsa-miR-6792-3p
